Organism: Mus musculus
Source: Alliance of Genome Resources disease annotations
Evidence codes: IEA electronic annotation

Associated genes (1):
- Lmf1: implicated via orthology, IEA based on LMF1 (Hsa)

Disease: familial lipase maturation factor 1 deficiency
A familial chylomicronemia syndrome characterized by hypertriglyceridemia, chylomicronemia, and decreased lipase activity that has material basis in homozygous mutation in the LMF1 gene on chromosome 16p13.3.
Identifier: DOID:0111422
Synonyms: combined lipase deficiency; familial LMF1 deficiency; lipoprotein lipase deficiency with hepatic triglyceride lipase deficiency; LMF1-related condition; LMF1-RELATED DISORDERS; Lpl And Hl Deficiency
Parent terms: is a autosomal recessive disease; is a familial chylomicronemia syndrome
